# Proliferative cell, Gastric gland

Organism: Mus musculus
Source: CellMarker 2.0
Tissue: Gastric gland
Condition: normal

Marker genes (1):
- Mki67 (antigen identified by monoclonal antibody Ki 67): reported as Ki67; experiment (PMID 34497145)

Papers: Chief cell plasticity is the origin of metaplasia following acute injury in the stomach mucosa. Gut 2021 (PMID 34497145)
